# Integrin alphav-beta1 complex

Organism: Homo sapiens
Source: Enrichr library Jensen COMPARTMENTS
Set type: proteins located in a subcellular compartment
Resource: http://compartments.jensenlab.org/

Genes (18):
- ITGA5 (integrin subunit alpha 5)
- SPP1 (secreted phosphoprotein 1)
- PCLAF (PCNA clamp associated factor)
- VTN (vitronectin)
- ITGAV (integrin subunit alpha V)
- TUBB4A (tubulin beta 4A class IVa)
- AGRN (agrin)
- LIF (LIF interleukin 6 family cytokine)
- RTN4R (reticulon 4 receptor)
- ANGPT2 (angiopoietin 2)
- HGF (hepatocyte growth factor)
- RALGDS (ral guanine nucleotide dissociation stimulator)
- TNC (tenascin C)
- SNRPB (small nuclear ribonucleoprotein polypeptides B and B1)
- PTK2B (protein tyrosine kinase 2 beta)
- OSM (oncostatin M)
- ITGB1 (integrin subunit beta 1)
- DMBT1 (deleted in malignant brain tumors 1)
